Urogenital sinus anomaly
Homo sapiens, DisGeNET, all sources

UMLS: C4021972
Class: Anatomical Abnormality

Score 0.1 to 0.3 (18):
NR0B1, CHRM3, CYP11A1, CYP11B1, NR5A1, GATA4, HSD3B2, MAP3K1, POR, SOX9, SRD5A2, SRY, VAMP7, WT1, MKKS, ZFPM2, WWOX, DMRT3
